Organism: Mus musculus
Source: MSigDB 2026.2.Mm, Mammalian Phenotype Ontology

Members (26):
- Bbs5 (Bardet-Biedl syndrome 5)
- Ddr2 (discoidin domain receptor family, member 2)
- Disp1 (dispatched RND transporter family member 1)
- Gh (growth hormone)
- Ghr (growth hormone receptor)
- Ghrh (growth hormone releasing hormone)
- Ghrhr (growth hormone releasing hormone receptor)
- Gsx1 (GS homeobox 1)
- Hes1 (hes family bHLH transcription factor 1)
- Hmx3 (H6 homeobox 3)
- Hsd17b3 (hydroxysteroid (17-beta) dehydrogenase 3)
- Insm1 (insulinoma-associated 1)
- Irs2 (insulin receptor substrate 2)
- Mark2 (MAP/microtubule affinity regulating kinase 2)
- Mbd5 (methyl-CpG binding domain protein 5)
- Ndst1 (N-deacetylase/N-sulfotransferase (heparan glucosaminyl) 1)
- Phf6 (PHD finger protein 6)
- Pitx2 (paired-like homeodomain transcription factor 2)
- Pou1f1 (POU domain, class 1, transcription factor 1)
- Prop1 (paired like homeodomain factor 1)
- Ptprs (protein tyrosine phosphatase receptor type S)
- Serp1 (stress-associated endoplasmic reticulum protein 1)
- Sim1 (single-minded family bHLH transcription factor 1)
- Six6 (sine oculis-related homeobox 6)
- Slc6a3 (solute carrier family 6 (neurotransmitter transporter, dopamine), member 3)
- Zfp521 (zinc finger protein 521)

Set: MP_SMALL_PITUITARY_GLAND
reduced size of the pituitary gland, the compound gland suspended from the base of the hypothalamus
Exact source: MP:0005361
